Organism: Homo sapiens
Source: ChEA3 tissue library, osteoblast
Content: genes co-expressed with the factor in samples of this tissue

Co-expressed genes (300):
CUL9, IFT140, DNHD1, SPIDR, AP000347.2, RP11-958N24.1, MAP3K12, MXRA8, WDR19, RNF213, UBA7, DGLUCY, SPATA18, NINL, MTHFR, SLC27A1, GIGYF1, MAN1A1, STAG3, DRAM1, PHYKPL, FCSK, TSC1, STAT5A, TTC7A,
TMEM140, CLCN6, CYP39A1, PLA2G6, OBSL1, FLCN, CALCOCO1, CH17-472G23.4, WASHC2A, NFATC4, ZSWIM8, MIB2, GPT, STAT3, TP53BP1, ABCD4, EDA2R, TGFBR3, MAMDC4, TNFRSF14, CDC14B, TUBGCP6, IQCE, SZT2, ARAP1,
SELENOP, ALPK1, SPATA20, ACSS3, BTN3A1, ASAP3, MTMR9LP, GBP2, RPL32P3, CYP27A1, NUMA1, CROCC, WDR81, ATG16L2, MST1, CROCCP3, THTPA, C1RL, D2HGDH, WASH5P, DPYD, NADSYN1, ENGASE, PLEKHM1P1, CLCN7,
ORAI3, TMEM80, TMEM63A, NLRC5, TRANK1, SGSM2, MARCHF8, STAG3L3, SLC16A5, CAPN3, MRNIP, ENOSF1, PLEKHM2, CBFA2T2, YPEL4, LPIN3, PACS2, KANK1, ACACB, SELENBP1, P4HTM, MROH1, DNAH1, HPS4, PLXNB2,
C1S, CLDN23, EEPD1, SLC26A11, VMAC, EVC, CBX7, PBXIP1, VSIG10, KLHL3, RETREG2, NISCH, JMJD7-PLA2G4B, EVC2, TSC2, RSRP1, RHOBTB3, PKD1P1, PYROXD2, STK11, NATD1, IFT172, LAMA4, UBAP1L, CROCCP2,
STAT6, ZFYVE26, TSNARE1, MICALL2, SLC25A27, NEIL1, TBC1D8, SBNO2, PGS1, PTPRS, RP11-106M3.2, FAM193B, HECTD4, TLR3, BHMT2, AP1G2, KIAA1614, RUFY3, USP19, FAM111A, GJD3, PLIN4, SLC48A1, STK36, PCED1A,
KHNYN, RP11-45M22.4, FAM20A, BEST1, N4BP2L1, FBF1, AVIL, C4A, ZFP41, TMTC1, STAG3L2, HEMK1, SHOX, POLM, PSMD10P3, CTC1, CLK4, MTRNR2L3, IDUA, B3GNT9, AP5B1, IL10RB, SCPEP1, ABCA6, ZNF316,
EPN3, TBCK, BBS1, LY75-CD302, ACTR3C, SLC26A1, NBPF11, USP54, DHRS3, TMT1A, DCN, CCDC78, FNDC3A, PPL, CHD6, CSF1, SYNGAP1, CHAD, TRIM38, AMDHD2, ADAM17, NAGPA, LRRK2, USP35, SPATA13,
CASTOR2, ARHGAP27, WDR27, PSEN2, ABCC3, DYRK1A, APOL1, NBPF9, VIT, CHKB, KLHL36, KANSL1, UNC93B1, TNS2, ACAD10, LRRC37A2, CYBC1, ABCA7, EPHX2, UBR4, ADCY4, EME2, SCAP, VILL, RUFY1,
TNS3, C2orf68, ZNF446, PARP14, HERC2P3, HLA-E, PLEKHM1, DENND2B, SLC26A6, CRTC1, CLUHP3, MZF1, MAN2C1, WASHC2C, TBC1D2, WASH6P, MITF, GGTLC1, DAPK2, RABL2A, RECQL5, TECPR1, SLC25A34, TMEM129, PRPF40B,
GDPD5, PDXK, EZH1, SLC40A1, ARNT, TNRC18, PNPLA7, HCG4P7, ALDH3B1, CICP14, LZTR1, DNASE1, ARHGEF10L, C1R, TCF4, ABCC5, CREBRF, KATNIP, LDB1, TCN2, IGHV3-74, ITGB8, GALT, STAG3L5P, ANTXR1,
CARMIL1, MAST3, SLC7A7, RUNX1T1, GRAMD4, SLC49A4, IL16, SVIL, TRIM8, CLIP4, VPS16, XPC, CCDC142, ACBD4, ARMH1, FBXW7, RP11-574K11.31, AASS, EXD3, CBLN3, ARID1B, CCDC57, BBC3, ABCA9, SNX29

Transcription factor: STAT2 (signal transducer and activator of transcription 2)
